Gene list: JVM-3
Species: Homo sapiens
Database: Harmonizome dataset GDSC Cell Line Gene Expression Profiles
Description: disease: leukemia, chronic, B cell (Cell Line Ontology, CLO_0007048)
Set type: cell line
Association: gene-cell line associations by differential expression of gene across cell lines
Measurement: gene expression by microarray

High expression (225):
ISCU, LOC644450, ARHGAP17, SELL, DENND4A, ZC3H7A, DNASE1L3, CXCL9, ABCA12, CCR7, CLEC2D, IFNA2, MAP3K5, LILRA4, RAP1A, AGPAT5, VRK2, TRAF3, GATM, CD80, ZNF267, DTNB, LYN, ETV6, PPM1A,
USP15, ENTPD1, NFKB2, BATF, TREX1, IL12B, USP3, NCF2, CD40, MAP3K8, HHLA2, PRDM9, GPR183, DUSP22, IL7, GADD45B, RGS1, ARHGAP6, NFKB1, RAB21, EDEM1, SP100, TTF2, LARGE1, CYB5R2,
EBI3, IL3RA, CD86, VNN2, BCL2A1, SMARCA2, GPR15, UNC119, KCNMB1, BCL2L10, NINJ2, TAPBPL, CPOX, CCL22, CCL4, CD48, UBA3, TLK1, AQP9, BANK1, IPCEF1, IGHM, PDGFRL, DNAH7, DUSP2,
RASGRP3, FGD2, CR2, IRAK3, CRTAM, PIM2, UPB1, FCER2, CYTIP, GHR, LGALS14, TNIP1, CETP, CD300A, AKAP13, TNFRSF17, P2RY10, TRAF1, NCALD, HLA-DQA1, SUB1, NFKBIE, UBE2E1, IGHD, TLR7,
LY75, CXCL10, AICDA, MON2, ABCA6, SLAMF1, CD83, ZBTB32, TMEM140, HCK, LILRB1, BTG1, TNFAIP8, TMPRSS6, HIVEP1, TRIM48, SMG1, LAMP3, ADAMDEC1, TGM5, HLF, DNAJB14, IKZF2, ARL6IP5, CDK17,
LY86, RUBCN, MSL3, IL1R2, PILRA, KIF3A, PIP4K2A, KCNQ1, TNFRSF13B, SHOX, RFTN1, SSX1, SLAMF7, CHFR, IL15, FGR, ABCB9, WDR82, PTPN6, MFN1, IER5, SS18L2, THG1L, MED28, IRF5,
SPATS2, SIDT1, CD226, FBXW7, BLNK, LORICRIN, CD53, MS4A1, MEOX1, MKNK2, CFLAR, CD27, HLA-DOB, ANO3, NABP1, LTA, UBE2J1, PLEK, TNIK, SEC23B, DMD, GVINP1, LSM6, PARVB, F5,
TYROBP, ALDH1L1, ITPR1, GRAP2, CYTH1, CCL19, STXBP6, BMP2K, RORA, FFAR2, TNFSF9, TFEB, EHD4, PIK3CD, STX11, IL21R, CLIC2, ITGAL, FAS, RBMY2FP, SLC12A6, PLD1, PARM1, UGT2B17, RPL36AL,
MAGEB1, HSPA6, OXTR, CD70, FNBP1, IGF1, IGKC, ICAM3, RNF34, KIR2DS2, ATP5MC2, F13A1, LHX2, ISOC1, UFL1, RAB29, DENND2D, IL18RAP, IL17RB, SNX11, NOD2, GPSM3, ZNF143, BCAS3, BLK

Low expression (281):
ZNF768 TUFT1 FSTL3 LRFN3 ETV7 ODAD2 PSD3 ZNF205 DIXDC1 PPIC TSC22D1 SERPINB6 ITGB1 REXO2 MED13L PIP4K2B MEGF9 HDAC4 KIF3C SIGLEC1 TLN2 ABCC5 ACVR1B LRFN4 VPS53
MGAT4C GLRB ATP6V0E2 NR1H3 PIGT BZW2 ZHX3 TWSG1 ARF5 SFXN3 ADAMTSL4 TAS2R16 GNAI1 AKAP6 TBC1D8 PHLDB1 METRN MANSC1 SYNM SCCPDH RTL8C SELENOW TNK1 LAMA5 DBNDD2
PPP1R14D FOXP1 KAZALD1 PTGES PHKA1 GRIK5 H2AC18 INHA RBFOX2 GPR161 ABCA2 DDAH1 MAP4K3 C3AR1 PRAF2 ALDH4A1 APLP2 GPR21 ZNF606 WWC1 IFT52 FBXO2 MEX3D SLC22A17 STXBP1
STC2 DNAL4 SLC10A3 STAB1 TMEM106B ITK SH3BP4 SLC6A6 TAGLN3 CAP2 HOXA11 P3H4 ZNF629 SCN4A SLC39A4 TSKU STK39 PRKCA CYP4F12 EPB41L1 FGF1 CHN1 TGFB1I1 TSPAN13 CERS2
ANKMY2 PDZRN3 DNAJC6 E2F6 MMP10 SPRED2 EPHX1 SNHG14 ZNF74 NDRG2 USP29 SNTA1 HTRA1 FOXO3 MECP2 HNF1A PKP1 DYNC2I1 ECHDC2 PBX1 CLDN10 THAP10 CUEDC1 KCND1 PALLD
COLGALT1 SULT4A1 MLXIP IFT70A SLC20A2 RAX SEMA3G ETV1 TMEM132A BTBD9 IMPG2 PHC2 AHI1 PRKAR2B RCN3 PLD3 TSPAN6 PLXND1 NFIL3 RFK THBS3 DUSP14 OR12D3 NTRK3 SOWAHC
PDC NRSN2 B3GNT1 ZNF571 EXTL3 PHYH ST3GAL4 AR GAA LZTFL1 DUSP21 PTTG1IP NDRG1 GRB10 EIF5A2 VASH1 WASF1 LAMA2 DOT1L ID1 NOS1AP TSEN34 PTPRF CALU EMP2
GGPS1 ADGRA3 TLE1 PARVA TJP1 ELOB ASAP2 B3GALT5 ENAH CCN4 ARHGAP5 DBNDD1 SEMA3F WLS RCAN1 SLC25A15 FRK ZNF219 CLDN11 MTCL1 CDC42EP2 CYP17A1 DOP1B SHARPIN CD1A
AGPAT1 BTBD3 DSTYK LYPD3 SRGAP2 NDFIP1 ZMPSTE24 MPZL1 TSHB PROS1 PACS2 NANOG SPTB SLC38A6 PLEKHG3 THBS1 ADORA2B SEMA4F OAT GIPC1 EXT2 NRIP3 ESRP2 ZMYM1 PPP2R3A
MYO10 TPD52L1 PSMA7 PLXNA2 GFUS BEX3 ADAM23 PTPN3 DYNC1H1 PER3 PURG NPPA TPBG CST6 TMEM47 PRMT2 MAOB ASAP1-IT1 CUX1 MAGEA8 AMOTL2 IKZF4 MPP2 PLA2G4B CTDSPL
TAS2R3 QSOX1 STX3 AKT1 RHCE SNX16 CTNNBIP1 TRH CXADR ECE2 SCNN1A SYTL2 ARHGEF10 ARHGAP32 IL1RAP LAMB1 PRDX6 SMAD5-AS1 DUSP6 MPL HOXD9 CBS ACO1 SSX2IP SAR1A
CHST3 SLC30A10 HSDL2 SDC2 DRP2 RTN3
